# B cell, Undefined, T-cell/histiocyte-rich large B-cell lymphoma (TCRLBCL)

Organism: Homo sapiens
Source: CellMarker 2.0
Tissue: Undefined
Condition: T-cell/histiocyte-rich large B-cell lymphoma (TCRLBCL)

Marker genes (1):
- PAX5 (paired box 5): experiment (PMID 32871584)

Cell Ontology: CL:0000236
Papers: Spatial signatures identify immune escape via PD-1 as a defining feature of T-cell/histiocyte-rich large B-cell lymphoma. Blood 2020 (PMID 32871584)
